Organism: Homo sapiens
Source: Harmonizome dataset DGIdb Drug Targets 2026
Set type: drug
Association: protein-drug associations by data aggregation and curation
Measurement: association by data aggregation

Genes (2):
CCR3, CCR2

Set: CCL26
chemokine (C-C motif) ligand 26. This gene is one of two Cys-Cys (CC) cytokine genes clustered on the q arm of chromosome 7. Cytokines are a family of secreted proteins involved in immunoregulatory and inflammatory processes. The CC cytokines are proteins characterized by two adjacent cysteines. The cytokine encoded by this gene displays chemotactic activity for normal peripheral blood eosinophils and basophils. The product of this gene is one of three related chemokines that specifically activate chemokine receptor CCR3. This chemokine may contribute to the eosinophil accumulation in atopic diseases. [provided by RefSeq, Jul 2008] (NCBI Entrez Gene Database, 10344)
Link: https://dgidb.org/results?searchType=drug&searchTerms=CCL26
